# GO0070555 response to interleukin 1

Organism: Rattus norvegicus
Source: miEAA, miRWalk GO mature

microRNAs (2):
rno-miR-23a-3p, rno-miR-27a-3p
